Renal Cast MP:0011402
Mus musculus, Enrichr library MGI Mammalian Phenotype Level 4 2024

Set type: genes associated with a phenotype
Resource: http://www.informatics.jax.org/

Genes (32):
Ptgs2, Tnfaip2, Magi2, Arhgdia, Aprt, a, Nphs2, Slc7a9, Col4a1, Bcl2l11, Tns1, Pcca, Mocos, Fas, Tlr4, Wt1, Nos3, Col4a4, Actn4, Fasl, Grm1, Glis2, Prdx6, C1galt1, Tusc2,
Rhpn1, Golm1, Ret, Col4a3, Hmox1, Uox, Pdss2
